# ZNF131 (zinc finger and BTB domain containing 35)

Organism: Homo sapiens
Source: ChEA3 tissue library, lung
Content: genes co-expressed with the factor in samples of this tissue

Co-expressed genes (300):
RAD1, MRPS30, ARHGEF39, WDR70, EXOSC3, RBM15, H4C3, RRP7BP, RHNO1, ZNF586, AF131216.1, PTCD3, CCDC142, RP11-33B1.1, ST7L, DBF4, H4C16, RNGTT, ATXN7L2, AFG2A, TAF2, C19orf25, H2BC15, MNAT1, DAP3,
NUP43, AC141586.5, AC145212.1, SGO1, RP11-474G23.1, RPS6KB2, RP11-849H4.2, H2BC7, GPHN, PHF20, TFAP2C, DDX27, POLR2D, H4C8, SRBD1, ADGRF3, FLAD1, MAGOHB, TEKT4P2, NUP155, EMG1, SDHAF4, NUP35, CNOT10, RP11-49P4.7,
CEP128, RP11-109L13.5, H4C5, KIF4B, CALR3, DUSP28, DDX12P, WDR4, H2BC13, PMS2P4, SUV39H2, TROAP, ZCCHC7, PRPF40A, AC005307.3, RAD51AP1, CGAS, CEP152, SPC24, DBF4B, PITX3, MATN1, CTB-60B18.22, LRPPRC, ZNF786,
ATRIP, KHDC4, GUSBP1, PMS2, VTI1A, RTEL1, OR10AE3P, CDCA3, C5orf34, KCTD13, SINHCAF, AURKB, ARMH4, ZNF594, C2orf69, KPNA1, PDSS1, CTD-2139B15.1, RCC1, ADAMTSL5, RBM39, PHOSPHO2, NUP42, ABCC11, HJURP,
DNAH14, CEP135, H2AC10P, USP39, NUFIP1, RFC5, RP11-77K12.1, GARIN5A, SLC71A3P, GEMIN2, THUMPD2, PIBF1, ACTR3B, CTD-2583A14.10, MECR, CIP2A, TOE1, TRMT10C, DNAJC2, L3HYPDH, RP5-862P8.3, UNCX, RBM19, GJB7, DIAPH3,
H3C8, AUNIP, TRMT11, DHX37, AC006538.4, RP11-475E11.9, BOLA2P1, RFC3, ITFG2, CTC-487M23.8, FIGNL2, KCNK15, RP1-169K13.3, NOL10, DUSP11, NUP88, H2AC11, FAM86HP, RP1-34B20.21, CROCCP2, TMEM217, RNF216, USP42, PUS7, LNP1,
TMEM116, OR8B9P, PRIM2, EDRF1, FAM117A, PRPF18, RMND1, HELLS, VSIG8, TBC1D31, RRM2, ZNF684, DDX20, CTDSPL2, GFM1, H2BC8, TFAP2A, THADA, MAP3K14, TATDN1, AC006486.9, PPAN, RP11-22B23.1, ZYG11A, NOP2,
PMS2P1, RP11-262H14.5, BRME1, GBX2, POLR2J4, GCFC2, SYCP2L, CENPN, KIF18A, PPIH, CTPS1, VMA12, SKP2, UTP6, WRAP53, SRPK1, POLR1E, GPR19, PPIG, GAPDH, SACK1D, FANCA, CT62, EZH2, CNOT4,
DNAAF19, MITD1, SHQ1, LRCH3, MELK, RP11-302M6.4, RBM34, DUSP12, H2AC3P, POMK, PRPF38B, CARNS1, RAD54L, AC004987.10, TIGAR, TRAIP, DNAAF2, USP37, DAMA-236L13.20, NOP58, RP11-1021N1.1, H2BC26, ZNRF2P3, MYO19, EED,
FANCB, WDR3, RP11-96L14.8, TCHH, HAPLN2, RIOK1, INTS4, MSH5, CCDC138, ACAD9, DDN, RINT1, CH17-270A2.2, PUS1, CLSPN, PRIM1, SSBP1, CLNS1A, CDCA2, RP3-449O17.1, CTB-14A14.2, XYLB, BORCS5, DDX31, ZNF398,
ZNF232, HSPA14, CHTF18, KLF2P3, H2AC25, ILKAP, H2BC4, PPAT, FAM133B, MORN1, HOXC11, NPHP3-ACAD11, DTNB, POLQ, PRPSAP1, UBIAD1, ANAPC7, ZNF280C, SLC7A5P1, MCM10, WDR43, BRF2, RAE1, DDX10, VAX2,
UBE2C, PCGF6, PSMD1, ANKRD39, SLC4A7, TGIF1, TSACC, ZNF346, IGHMBP2, RP11-209A2.1, SLC25A51, CRCP, FBXL22, RPL38, ALG8, IGF2BP3, H2BC18, CDC6, RBL1, HOXD11, CCDC77, NDC80, CKS1B, AJM1, EML4
